Organism: Xenopus tropicalis
Source: Gene Ontology annotations
Aspect: biological process
Evidence codes: IBA biological aspect of ancestor

Genes annotated directly: involved in, IBA (4):
- LOC100495198 (amine oxidase [flavin-containing] A)
- maoa (monoamine oxidase A)
- maob (monoamine oxidase B)
- rnf180 (ring finger protein 180)

Further genes annotated to more specific terms (2):
ddc, tph2

GO term: serotonin metabolic process
The chemical reactions and pathways involving serotonin (5-hydroxytryptamine), a monoamine neurotransmitter occurring in the peripheral and central nervous systems, also having hormonal properties.
Identifier: GO:0042428
Synonyms: serotonin metabolism
Parent terms: is a phenol-containing compound metabolic process; is a indole-containing compound metabolic process
Child terms with annotated genes: serotonin biosynthetic process (2)
